Organism: Mus musculus
Source: Alliance of Genome Resources disease annotations
Evidence codes: IEA electronic annotation

Associated genes (1):
- Bmp4 (bone morphogenetic protein 4): marker via orthology, IEA based on BMP4 (Hsa)

Further genes annotated to more specific terms (6):
Mafb, Colec11, E330023G01Rik, Foxl2, Chn1, Sall4

Disease: strabismus
A hyperopia that is characterized by eyes that do not properly align with each other when looking at an object.
Identifier: DOID:540
Synonyms: Comitant Strabismus; Convergent Comitant Strabismus; Noncomitant Strabismus; Phoria; phorias; squint
Parent terms: is a ocular motility disease; is a hyperopia
Child terms with annotated genes: 3MC syndrome 2 (1); Duane retraction syndrome (5)
